BAD-BCL-2 complex
Mus musculus, Gene Ontology annotations

A heterodimeric protein complex consisting of BAD and BCL-2, members of the Bcl-2 family of anti- and proapoptotic regulators.

Identifier: GO:0097138
Parent terms: is a Bcl-2 family protein complex
Aspect: cellular component
Evidence codes: IBA biological aspect of ancestor; IEA electronic annotation; ISO sequence orthology

Genes annotated directly (2):
- Bad (BCL2-associated agonist of cell death): part of, IBA; ISO; IEA
- Bcl2 (B cell leukemia/lymphoma 2): part of, IEA; ISO
